# SPso2R

Organism: Caenorhabditis elegans
Source: Alliance of Genome Resources curated wild-type expression

Socket of male copulatory spicule

Genes expressed here (1):
- dbl-1 (Protein dbl-1): (Nematoda Life Stage, in situ reporter) PMID:9847238

Identifier: WBbt:0004955
Parent terms: is a SPsoR
